# protein-phosphatidylethanolamide deconjugating activity

Organism: Candida albicans SC5314
Source: Gene Ontology annotations
Aspect: molecular function
Evidence codes: IBA biological aspect of ancestor

Catalysis of the reaction: [protein]-C-terminal L-amino acid-glycyl-phosphatidylethanolamide + H2O = [protein]-C-terminal L-amino acid-glycine + a 1,2-diacyl-sn-glycero-3-phosphoethanolamine. An example of this reaction is the removal of ATG8 from membranes to which it is covalently linked to a phosphatidylethanolamid via its terminal glycine residue.

Genes annotated directly (1):
- CAALFM_CR03220CA (cysteine protease): enables, IBA

Identifier: GO:0019786
Synonyms: Atg8-specific protease activity
Parent terms: is a hydrolase activity; is a catalytic activity, acting on a protein
